Set: HP_ABNORMAL_LOWER_LIP_MORPHOLOGY
Species: Homo sapiens
Database: MSigDB 2026.2.Hs, Human Phenotype Ontology
Description: Abnormal lower lip morphology. An abnormality of the lower lip. [https://orcid.org/0000-0002-0736-9199]
Exact source: HP:0000178

Members (261):
DYRK1A, ATP6V1B2, RRAS2, SIN3A, VPS37D, HRAS, ALOXE3, ZBTB20, TBL1XR1, FHL1, DHX30, SCN1A, FUCA1, GTF2I, MAU2, ACBD6, GLI2, SLC2A1, SPECC1L, FOXC1, GINS3, ARID1A, SHOC2, NFIX, NEU1,
ALOX12B, BDNF, YY1, UNC13A, BUD23, SRCAP, ERCC5, KLHL20, ELFN1, XPO1, FOXG1, DENND5A, EIF4H, SMARCA2, SOX4, EBF3, RET, BAZ1B, EDNRA, MCOLN1, IFT52, NEXMIF, SOS2, UGDH, SMARCC2,
SALL4, PLXND1, GNAI1, GNS, RNU4-2, INSR, CA2, ECM1, ANTXR1, RBMX, MAP2K2, GTF2IRD2, IDS, ABCA12, FRMD4A, PTPN11, POU4F1, CLIC2, CBL, WDR35, SPRED2, HUWE1, POMGNT1, KDM2B, TMEM270,
RPS6KA3, PTH1R, BORCS8, PAX6, ERCC1, SLC25A24, RPS23, WDR26, MRAS, IFT43, FTSJ1, LTBP3, MYCN, HDAC4, MYO18B, AFF3, B9D1, FLNA, GTF3C3, TFAP2A, NCF1, TGM1, MED13L, NAGA, KIF15,
ESAM, AGA, GJA5, IDUA, STRADA, MED12, POGZ, RNU2-2, KANSL1, PUS7, SMARCB1, KRAS, KNSTRN, OBSL1, RAB3GAP1, SCARF2, EEF1A2, DOCK7, SMARCD1, IRF6, BRAF, ERCC6, RFC2, NRAS, SMARCA4,
FBN1, CLIP2, RAF1, WT1, SCNM1, RHOBTB2, SOX11, SMG9, CUL4B, IGF1R, PSMB8, CHD2, UBAP2L, TMEM53, CHAMP1, CHN1, AP2M1, H3-3A, PHGDH, MDH1, AHDC1, IFT56, IFT122, MAP2K1, DNAJC30,
EDA2R, EDAR, DRG1, MGAT2, TBC1D24, LZTR1, KIFBP, BCAS3, SMC5, TMEM147, IRX5, TFE3, GBA1, KAT5, GTF2IRD1, ATRX, ERCC2, KCNH1, KMT2C, MDGA2, ACER3, CAMTA1, FGD1, DONSON, HSPG2,
ABCC9, PPP1CB, RPL10, SLC6A1, TBL2, CDKL5, TNPO2, HS2ST1, ZEB2, STX1A, MSX1, METTL27, MLXIPL, TAF4, KCNMA1, KIF11, BCL11A, MAFB, CCDC8, CUL7, QRICH1, KMT2D, GLA, TASP1, TFAP2B,
PIK3CD, RAB3GAP2, RRAS, DEAF1, COL11A1, AMER1, NANS, ABHD5, ADNP, SMARCE1, PACS2, GON4L, PIGN, KCNN3, GRHL3, RIT1, PITX2, EDARADD, EDA, WDR19, SOS1, ZSWIM6, MECP2, RASA2, PIGL,
ADAMTS2, BMP2, SYNGAP1, CDT1, KDM6A, MBD5, ELN, SETD1B, GJA8, FBXL4, OCRL, ASXL3, REL, MED25, LTBP1, EHMT1, FKBP6, SMS, MED12L, ARID2, HGSNAT, HECW2, PCDHGC4, ATXN7L3, FBXO11,
WDR83OS, CDH11, REV3L, RNF135, THOC6, IFT140, LIMK1, RBSN, ARID1B, DPF2, SNRPN
